Stoma
Homo sapiens, Enrichr library Jensen TISSUES

Set type: genes or proteins expressed in a tissue or cell type
Resource: http://tissues.jensenlab.org/

Genes (17):
ABI1 ACTR5 ALB C1orf116 C1orf87 DCXR ICE1 KIDINS220 NFX1 PLVAP RAB11B RHNO1 RPN1 RUSF1 SLC12A9 SPX XPOT
